Inability to protrude lips
Homo sapiens, Human Phenotype Ontology gene annotations

Lack of ability to purse or pucker the lips.

Identifier: HP:6001010
Parent terms: is a Weakness of facial musculature

Genes with this phenotype in their diseases (1):
- FRG1 (FSHD region gene 1): facioscapulohumeral muscular dystrophy 1 (OMIM:158900)
